# Furoxan

Organism: Homo sapiens
Source: DSigDB
Evidence: PubChem bioassay activity

Targets (5):
- ALDH1A1 (aldehyde dehydrogenase 1 family member A1): Potency 5.0119 uM
- THPO (thrombopoietin): Potency 3.9811 uM
- CYP1A2 (cytochrome P450 family 1 subfamily A member 2)
- TP53 (tumor protein p53): Potency 15.8489 uM
- CYP3A4 (cytochrome P450 family 3 subfamily A member 4): Potency 12.5893 uM
